microRNA set: anterograde axonal transport (GO:0008089)
Species: Rattus norvegicus
Database: miEAA, GO Annotations indirect mature

microRNAs (1):
- rno-miR-1-3p
